# ZNF479 (zinc finger protein 479)

Organism: Homo sapiens
Source: ChEA3 tissue library, other lower GI
Content: genes co-expressed with the factor in samples of this tissue

Co-expressed genes (300):
UQCRC2P1, IGLV3-26, IGKV1OR2-3, IGHV7-27, CH17-212P11.5, TRBV13, RP11-397G17.1, TRBV10-2, IGHV1OR15-4, RP11-361C13.1, MYBPC2, PENK, AC103563.2, IGHV1-17, AIM2, CCL1, TRAV21, CYP46A4P, BX842568.1, LBX1, S100A2, RP11-740C1.2, RP1-66C13.4, RP11-789L4.1, SRIP3,
KCNK3, RP11-665C16.8, ZNF733P, TRBV6-2, SYNPR, KISS1R, LCE1C, DEFA8P, IGLV8OR8-1, IGHV1-69-2, TRBV5-6, TRBJ1-2, IGLV3-17, IGHG1, CXCL9, ATP5MC1P6, ZP4, RP11-618I10.3, MROH5, IGLC7, TRBV6-4, IGKV2D-26, OR5B12, TRAJ4, HLA-DRB4,
MYEOV, IGKV1OR9-1, TRAJ30, TRAJ7, AC233755.1, TRAV2, PABPC1L2B, CTXN3, PGF, XXBAC-BPG116M5.17, TRAJ24, RP11-425D10.1, UBD, CIB4, CH507-152C13.4, IGHV3-36, IGHV1-69, AC104650.1, CALB1, TRAJ2, GBP4, RP11-740N7.4, UGT1A12P, DKK4, IGHG4,
PROSER1, IGLV3-19, AC006483.5, TRAJ5, TRBJ1-5, SERPINB5, IGKV3-15, NOS1, OR2I1, PTP4A3, TRAJ42, IGHJ1, IGKV1OR2-11, IGKV1OR2-9, HHLA1, TRGVA, RBM22P3, RP11-1167A19.6, RBBP4P5, TYRP1, TRAV38-1, RP11-927P21.11, UGT2B24P, HLA-DRB5, GDF2,
GJB3, IGLV3-10, IGHG3, KRT17P8, RP11-412B14.2, CES5A, CALY, OR4F14P, RP11-866E20.1, LY6G6D, BST2, KRTAP12-3, NPFFR2, CH17-53B9.4, DEFB127, MICC, OR6N2, RP11-737F10.1, AC139712.2, RTP3, AC136616.3, KRTAP10-12, AC091180.1, TAS2R16, LL0XNC01-37G1.2,
RPS27P20, RP4-614C10.4, VTA1P1, TEX13A, DAMA-236L13.19, HLA-DOA, RP11-356K22.1, OR2T27, HIGD1AP11, CXCR2P1, OR11H2, PRYP4, IGKV1-5, IGLCOR22-2, HES3, MRPS21P1, TFAMP2, TRBC1, KRTAP9-8, RP11-626K17.5, KRTAP6-3, RP5-1024G6.9, KRTAP10-8, RPS23P3, IGKV1D-39,
SRIP2, RP11-13L2.1, DPP10, TRAV8-2, CISH, LRRK1, RP11-549A6.1, RP11-566K19.11, KCNQ2, KCNJ12, EN1, LMO2, KRTAP21-4P, SLC29A1, RSAD2, CSN3, TRAJ27, GLP2R, CD8A, RPL31P28, IGF2, CD74, GCSHP4, RP11-570P14.1, TRAV18,
OR5M7P, OR3A4P, MICOS10-NBL1, HLA-DPA1, CH507-254M2.5, CXCL10, ICE2P2, CTSA, SIRPG, RP11-432M24.4, KRT17P3, OPN1MW, CYP2W1, CPE, CFAP144P2, RASGRP2, TEX28, OR13H1, WARS1, RP11-728L1.1, LTA, OR10P1, RP11-511B23.4, OR1I1, TBX21,
RP11-129I12.3, EIF4A1P3, RP1-241P17.4, IGHV2-5, CLRN2, RP11-81A1.8, OR51G2, PYY3, SUN5, OR10Z1, HLA-DPB1, MTCL1P1, OR8I2, CH507-254M2.4, CD300A, SNRPEP2, CTD-2287O16.1, ATP2A3, UGT3A2, HMGA1P5, PPIAP1, PDCL2P2, RP11-545J16.1, SERPINA2, IGKV1OR22-1,
GPC3, TTC24, SOD3, OR2T4, TRAV8-1, TMIE, RNFT1P3, RENBP, LYRM2, OR2L13, LCK, HLA-B, FAM30B, IGKV1D-35, CD5L, IQCF2, OR4E2, OR7D4, ASB10, HLA-DRB1, PRKCG, STAT1, AGT, BCHE, PGBD4P8,
BATF2, UGT2B17, TCEA1P1, TRAV1-2, RP11-290L1.6, PLVAP, RPL7P1, NKX3-2, OR2AT2P, TRAV12-1, MAMDC4, AC090498.1, RPL37P4, C19orf84, IGKV1D-43, SCPEP1, PNMA3, RP3-431A14.4, GZMH, RP11-693J15.3, CPVL, ERHP1, UPK3A, ZNF679, SPRY4,
HLA-DQB1, ST6GAL1, MYH13, SETP22, RPTN, HPN, HNRNPA1P13, PAH, ARHGDIB, GFRA4, OR4C10P, RP11-301G19.2, CICP11, SPATA31A5, TRAV27, TRBV6-6, FGB, MC4R, SSU72P6, NEU1, ANXA3, MAPK6P4, KRT8P21, RP11-815N9.2, NCOR1P2
